# Neutrophil Recruitment in Sinovium in Gout

Organism: Homo sapiens
Source: Enrichr library Elsevier Pathway Collection
Set type: genes taking part in a curated pathway
Resource: http://www.transgene.ru/disease-pathways/

Genes (36):
C5 CCL2 CCL3 CSF3 CXCL1 CXCL2 CXCL8 CXCR2 ICAM1 IL1B IL1R1 IL1RAP IL6 IL6R IL6ST IRAK1 IRAK4 JAK1 JAK2 MAP2K4 MAP3K14 MAP3K5 MAP3K7 MAPK14 MYD88
NFKBIA SELE STAT1 STAT3 TNF TNFRSF1A TNFRSF1B TRADD TRAF2 TRAF6 VCAM1
